AIP1-IRE1 complex
Mus musculus, miEAA, miRPathDB GO Cellular component mature

microRNAs (2):
- mmu-miR-33-5p
- mmu-miR-450b-5p
